# blood coagulation disease

Organism: Homo sapiens
Source: Harmonizome dataset DISEASES Curated Gene-Disease Association Evidence Scores
Set type: disease
Association: gene-disease associations by integrating evidence from manual literature curation
Measurement: association by literature curation

Genes (17):
- PROC (protein C, inactivator of coagulation factors Va and VIIIa)
- PROS1 (protein S)
- FGB (fibrinogen beta chain)
- ADAMTS13 (ADAM metallopeptidase with thrombospondin type 1 motif 13)
- FGA (fibrinogen alpha chain)
- THBD (thrombomodulin)
- FGG (fibrinogen gamma chain)
- GP1BB (glycoprotein Ib platelet subunit beta)
- PLG (plasminogen)
- F9 (coagulation factor IX)
- F5 (coagulation factor V)
- VWF (von Willebrand factor)
- GP9 (glycoprotein IX platelet)
- F2 (coagulation factor II, thrombin)
- SERPINC1 (serpin family C member 1)
- GP1BA (glycoprotein Ib platelet subunit alpha)
- HRG (histidine rich glycoprotein)
